Organism: Mus musculus
Source: miEAA, miRWalk GO mature

microRNAs (1):
mmu-miR-9-5p

microRNA set: GO0040016 embryonic cleavage
